Set: Cancer Of Neck
Species: Homo sapiens
Database: Harmonizome dataset DisGeNET Gene-Disease Associations
Link: https://www.disgenet.org/browser/0/1/0/C0746787
Set type: disease
Association: gene-disease associations curated from genetic association studies
Measurement: genetic association by data aggregation from genome-wide association and other genetic association studies

Genes (25):
- APOBEC3B (apolipoprotein B mRNA editing enzyme catalytic subunit 3B)
- AREG (amphiregulin)
- BAP1 (BRCA1 associated deubiquitinase 1)
- BCL2 (BCL2 apoptosis regulator)
- BCL2L1 (BCL2 like 1)
- CEBPA (CCAAT enhancer binding protein alpha)
- CSF3 (colony stimulating factor 3)
- DPYD (dihydropyrimidine dehydrogenase)
- EGFR (epidermal growth factor receptor)
- FAT1 (FAT atypical cadherin 1)
- GPX1 (glutathione peroxidase 1)
- GRP (gastrin releasing peptide)
- MAL (mal, T cell differentiation protein (MAL blood group))
- MAPK1 (mitogen-activated protein kinase 1)
- MAPK3 (mitogen-activated protein kinase 3)
- PRAME (PRAME nuclear receptor transcriptional regulator)
- RAD51 (RAD51 recombinase)
- RARB (retinoic acid receptor beta)
- STAT6 (signal transducer and activator of transcription 6)
- TGFA (transforming growth factor alpha)
- TP63 (tumor protein p63)
- TYMS (thymidylate synthetase)
- UROD (uroporphyrinogen decarboxylase)
- VEGFA (vascular endothelial growth factor A)
- XRCC3 (X-ray repair cross complementing 3)
